Organism: Homo sapiens
Source: Gene Ontology annotations
Aspect: biological process
Evidence codes: IBA biological aspect of ancestor; IDA direct assay; IEA electronic annotation; ISS sequence or structural similarity

Genes annotated directly (5):
- SMPDL3A (sphingomyelin phosphodiesterase acid like 3A): involved in, IDA PMID:26783088
- ITPA (inosine triphosphatase): involved in, IEA
- DCTPP1 (dCTP pyrophosphatase 1): involved in, IDA PMID:24467396; IEA; ISS
- ENPP3 (ectonucleotide pyrophosphatase/phosphodiesterase 3): involved in, IDA PMID:10513816; IBA; IEA
- ENPP1 (ectonucleotide pyrophosphatase/phosphodiesterase 1): involved in, IDA PMID:10513816; IBA; IEA

Further genes annotated to more specific terms (1):
- ENTPD7 (ectonucleoside triphosphate diphosphohydrolase 7)

GO term: nucleoside triphosphate catabolic process
The chemical reactions and pathways resulting in the breakdown of a nucleoside triphosphate, a compound consisting of a nucleobase linked to a deoxyribose or ribose sugar esterified with triphosphate on the sugar.
Identifier: GO:0009143
Synonyms: nucleoside triphosphate breakdown; nucleoside triphosphate catabolism; nucleoside triphosphate degradation
Parent terms: is a catabolic process; is a nucleoside triphosphate metabolic process
Child terms with annotated genes: CTP catabolic process (1); UTP catabolic process (1)
